Organism: Mus musculus
Source: Gene Ontology annotations
Aspect: biological process
Evidence codes: IBA biological aspect of ancestor; IMP mutant phenotype

Genes annotated directly (2):
- Armc3 (armadillo repeat containing 3): involved in, IMP PMID:34428398
- Rb1cc1 (RB1-inducible coiled-coil 1): involved in, IBA

GO term: ribophagy
The selective degradation of mature ribosomes by macroautophagy.
Identifier: GO:0034517
Parent terms: is a macroautophagy
